Organism: Homo sapiens
Source: Harmonizome dataset GO Biological Process Annotations 2015
Set type: biological process

Genes (30):
RBPJ IL12B FGFR2 NANOG DUSP6 PAX7 CTNNB1 SOX17 FGF2 JUP PAX6 DKK1 IL12RB1 GFI1 FZD7 IL23R HNF1B LMO4 NKX6-2 GDF3 SOSTDC1 BMPR1A MESP1 SFRP2 WNT3A
SPDEF BMP4 FGFR1 IL23A ANKAR

Gene set: regulation of cell fate commitment
Any process that modulates the frequency, rate or extent of cell fate commitment. Cell fate commitment is the commitment of cells to specific cell fates and their capacity to differentiate into particular kinds of cells. Positional information is established through protein signals that emanate from a localized source within a cell (the initial one-cell zygote) or within a developmental field. (Gene Ontology, GO_0010453)
Link: http://amigo.geneontology.org/amigo/term/GO:0010453
